Kinase: IGF1R (insulin like growth factor 1 receptor)
Organism: Homo sapiens
Source: KEA3, PhosphoSitePlus 2021 library
Content: substrates from PhosphoSitePlus

Substrates (9):
ANXA2, ESR1, H3C1, IGF1R, IRS1, PCNA, PDPK1, PTH1R, SIRPA
